Psub4
Caenorhabditis elegans, Alliance of Genome Resources curated wild-type expression

Embryonic founder cell of germ line

Identifier: WBbt:0004421
Parent terms: is a germline blastomere

Genes expressed here (31):
- act-1 (Actin-1): (Nematoda Life Stage, RNA in situ) PMID:7607073
- gld-1 (Female germline-specific tumor suppressor gld-1): (Nematoda Life Stage, immunohistochemistry) PMID:8948583
- gpa-16 (Guanine nucleotide-binding protein alpha-16 subunit): (Nematoda Life Stage, RNA in situ) PMID:12702662
- heri-1 (Chromo domain-containing protein): (Nematoda Life Stage, expression assay) PMID:30389807
- inx-3 (Innexin-3): (Nematoda Life Stage, immunohistochemistry) PMID:12679112
- lin-26 (Transcription factor lin-26): (Nematoda Life Stage, immunohistochemistry) PMID:28135265
- meg-1 (Protein meg-1): (Nematoda Life Stage, immunohistochemistry) PMID:18202375
- mes-1 (Protein mes-1): (Nematoda Life Stage, immunohistochemistry) PMID:11003841
- mes-3 (Polycomb protein mes-3): (Nematoda Life Stage, immunohistochemistry) PMID:11729149
- mex-1 (C3H1-type domain-containing protein): (Nematoda Life Stage, RNA in situ) PMID:9043088; (Nematoda Life Stage, immunohistochemistry) PMID:9043088
- mex-3 (Growth-regulating factor;K Homology domain-containing protein): (Nematoda Life Stage, immunohistochemistry) PMID:9367437
- mip-1 (HTH OST-type domain-containing protein): (Nematoda Life Stage, expression assay) PMID:34223818
- mrg-1 (Mortality factor related protein 1): (Nematoda Life Stage, immunohistochemistry) PMID:17215300
- nos-3 (Nanos-type domain-containing protein): (Nematoda Life Stage, immunohistochemistry) PMID:10508609
- pal-1 (Homeobox protein pal-1): (Nematoda Life Stage, immunohistochemistry) PMID:8861906
- par-1 (Serine/threonine-protein kinase par-1): (Nematoda Life Stage, immunohistochemistry) PMID:7758115
- par-2 (RING-type domain-containing protein): (Nematoda Life Stage, immunohistochemistry) PMID:8898221
- pie-1 (Pharynx and intestine in excess protein 1): (Nematoda Life Stage, immunohistochemistry) PMID:9705228; (Nematoda Life Stage, immunohistochemistry) PMID:8751440
- pkc-3 (Protein kinase C-like 3): (24-cell embryo Ce, expression assay) PMID:32005655
- plp-1 (Transcriptional activator plp-1): (Nematoda Life Stage, immunohistochemistry) PMID:19084000
- pos-1 (RNA-binding protein pos-1): (Nematoda Life Stage, immunohistochemistry) PMID:11687251
- scc-1 (Sister chromatid cohesion protein 1): (Nematoda Life Stage, immunohistochemistry) PMID:12808038
- sdz-33 (F-box associated domain-containing protein sdz-33): (Nematoda Life Stage, in situ reporter) PMID:15581881
- sdz-36 (SKN-1 Dependent Zygotic transcript): (Nematoda Life Stage, in situ reporter) PMID:15581881
- sdz-4 (F-box domain-containing protein): (Nematoda Life Stage, in situ reporter) PMID:15581881
- spn-4 (RRM domain-containing protein): (Nematoda Life Stage, RNA in situ) PMID:12702662
- sun-1 (Sun domain-containing protein 1): (Nematoda Life Stage, immunohistochemistry) PMID:15100407
- tln-1 (FERM domain-containing protein;I/LWEQ domain-containing protein;Talin central domain-containing protein): (Nematoda Life Stage, immunohistochemistry) PMID:28135265
- unc-40 (Netrin receptor unc-40): (Nematoda Life Stage, in situ reporter) PMID:8861903
- wago-4 (Argonaute protein wago-4): (Nematoda Life Stage, expression assay) PMID:29769721
- znfx-1 (NFX1-type zinc finger-containing protein 1 homolog): (Nematoda Life Stage, expression assay) PMID:29769721
